LINC01859
Homo sapiens, Enrichr library lncHUB lncRNA Co-Expression

Set type: genes whose expression correlates most with the named gene across public RNA-seq samples
Resource: https://amp.pharm.mssm.edu/lnchub/

Genes (100):
- ZNRF4 (zinc and ring finger 4)
- PRR30 (proline rich 30)
- ZSCAN10 (zinc finger and SCAN domain containing 10)
- SPEM1 (spermatid maturation 1)
- SPATA3 (spermatogenesis associated 3)
- TSSK1B (testis specific serine kinase 1B)
- IQCF2 (IQ motif containing F2)
- SCP2D1 (SCP2 sterol binding domain containing 1)
- SSMEM1 (serine rich single-pass membrane protein 1)
- CCT8L2 (chaperonin containing TCP1 subunit 8 like 2)
- ZFP57 (ZFP57 zinc finger protein)
- ZPBP (zona pellucida binding protein)
- C20orf173 (chromosome 20 open reading frame 173)
- ACTL7A (actin like 7A)
- DKKL1 (dickkopf like acrosomal protein 1)
- TSACC (TSSK6 activating cochaperone)
- ZCCHC13 (zinc finger CCHC-type containing 13)
- UTF1 (undifferentiated embryonic cell transcription factor 1)
- CCDC42 (coiled-coil domain containing 42)
- C10orf62 (chromosome 10 open reading frame 62)
- ISYNA1 (inositol-3-phosphate synthase 1)
- SEPTIN12 (septin 12)
- SLC7A3 (solute carrier family 7 member 3)
- IQCF3 (IQ motif containing F3)
- FOXH1 (forkhead box H1)
- ACTL9 (actin like 9)
- GK2 (glycerol kinase 2)
- ZNF738 (zinc finger protein 738)
- PHF7 (PHD finger protein 7)
- LIN28B (lin-28 RNA binding posttranscriptional regulator B)
- THOC1 (THO complex subunit 1)
- C10orf53 (chromosome 10 open reading frame 53)
- GARIN3 (golgi associated RAB2 interactor family member 3)
- UBQLN3 (ubiquilin 3)
- KLHL10 (kelch like family member 10)
- ZNF93 (zinc finger protein 93)
- CYLC2 (cylicin 2)
- PGK2 (phosphoglycerate kinase 2)
- TERF1 (telomeric repeat binding factor 1)
- ZNF257 (zinc finger protein 257)
- TRIM60 (tripartite motif containing 60)
- HES3 (hes family bHLH transcription factor 3)
- CLUL1 (clusterin like 1)
- HMGB4 (high mobility group box 4)
- CLDN6 (claudin 6)
- TPD52L3 (TPD52 like 3)
- GDF3 (growth differentiation factor 3)
- H1-7 (H1.7 linker histone)
- DPPA3 (developmental pluripotency associated 3)
- TEX51 (testis expressed 51)
- ODF1 (outer dense fiber of sperm tails 1)
- POU5F1 (POU class 5 homeobox 1)
- SPPL2C (signal peptide peptidase like 2C)
- DNMT3B (DNA methyltransferase 3 beta)
- USP44 (ubiquitin specific peptidase 44)
- ADAM30 (ADAM metallopeptidase domain 30)
- CIMIP4 (ciliary microtubule inner protein 4)
- SEPHS1 (selenophosphate synthetase 1)
- SUN5 (Sad1 and UNC84 domain containing 5)
- TEX38 (testis expressed 38)
- ACTL7B (actin like 7B)
- BPIFA3 (BPI fold containing family A member 3)
- BOD1L2 (biorientation of chromosomes in cell division 1 like 2)
- CETN1 (centrin 1)
- ACSBG2 (acyl-CoA synthetase bubblegum family member 2)
- P3R3URF (PIK3R3 upstream open reading frame)
- PDHA2 (pyruvate dehydrogenase E1 subunit alpha 2)
- ZNF682 (zinc finger protein 682)
- PPP3R2 (protein phosphatase 3 regulatory subunit B, beta)
- TEX44 (testis expressed 44)
- C16orf82 (chromosome 16 open reading frame 82)
- PRM1 (protamine 1)
- KIF2B (kinesin family member 2B)
- IRGC (immunity related GTPase cinema)
- LIN28A (lin-28 RNA binding posttranscriptional regulator A)
- TRIML2 (tripartite motif family like 2)
- ZMYM3 (zinc finger MYM-type containing 3)
- PRM2 (protamine 2)
- CMTM2 (CKLF like MARVEL transmembrane domain containing 2)
- POM121L12 (POM121 transmembrane nucleoporin like 12)
- NODAL (nodal growth differentiation factor)
- ZNF492 (zinc finger protein 492)
- HESX1 (HESX homeobox 1)
- POU5F1B (POU class 5 homeobox 1B)
- TRIM71 (tripartite motif containing 71)
- TLE7 (TLE family member 7)
- ANKRD7 (ankyrin repeat domain 7)
- ZYG11A (zyg-11 family member A, cell cycle regulator)
- DPPA4 (developmental pluripotency associated 4)
- C16orf78 (chromosome 16 open reading frame 78)
- ACTRT2 (actin related protein T2)
- FBN3 (fibrillin 3)
- SPEM2 (SPEM family member 2)
- L1TD1 (LINE1 type transposase domain containing 1)
- TNP2 (transition protein 2)
- C19orf44 (chromosome 19 open reading frame 44)
- LELP1 (late cornified envelope like proline rich 1)
- ZNF625 (zinc finger protein 625)
- ZIM3 (zinc finger imprinted 3)
- CCDC70 (coiled-coil domain containing 70)
